# RPS6KA6 human kinase ARCHS4 coexpression

Organism: Homo sapiens
Source: Enrichr library ARCHS4 Kinases Coexp
Set type: genes whose expression correlates most with the named gene across public RNA-seq samples
Resource: http://amp.pharm.mssm.edu/archs4

Genes (299):
ABC7-42418200C9.1, ABL2, AC006509.7, AC008132.13, AC008686.1, AC067940.1, AC073055.2, AC073065.3, AC079355.1, AHDC1, AKR1B15, ALG14, AP1M1, APOBEC3D, APOOL, ARHGEF26, ARID3A, ARIH1, ARL10, ASB3, ASPA, ATAD3C, BCDIN3D, BMPR1B, BPNT1,
BROX, BTBD19, BTBD7P1, BTBD9, BTN3A2, C10orf67, C4orf36, CA5A, CACNA1A, CACNA1D, CACNG2, CADM1, CD47, CDKL1, CEBPZOS, CEP43, CFAP251, CHST12, CHST5, CICP27, CLIP1, CNNM2, CNOT6L, CPEB1, CRIPT,
CSMD1, CTD-2521M24.4, CXCL14, CYP3A5, DCUN1D3, DMAC2L, DNAJB5P1, DNASE1, DNMT3A, DOCK7, DPP6, DPPA4, EI24, ELOC, EML6, EMX2, ERCC4, EYA1, FAM124A, FAM184B, FAM221A, FBXL18, FGF23, FKBP9P1, FLRT2,
FLVCR1, FOXP1, GBP1P1, GCM1, GDPGP1, GJD2, GMFB, GNRHR2, GON4L, GPLD1, GPM6A, GPR179, GPR35, GPR85, GTF2H5, GTF2IP13, H4C15, HEPACAM, HLA-DQA1, HLA-V, HMGN1P14, HNRNPA1P54, HOOK3, HS3ST1, HTATSF1P1,
HYCC1, IBA57, IL17B, INO80C, IRF2BPL, KCNJ15, KCNJ2, KCNJ3, KCNJ6, KCNK6, KLLN, LCMT2, LIN52, LIPH, LMOD3, LPAR4, LPIN3, LRAT, LRRC37A, LRRC69, LRTM1, LYPD4, MACC1, MAFF, MARCHF6,
MARCKSL1P2, MARVELD2, MARVELD3, MAS1, MAST4, MAVS, MCF2L2, ME2, MEMO1, METTL21A, MIX23, MIXL1, MLLT3, MMACHC, MOGAT3, MORC2, MROH2B, MROH7, MSX1, MTCO3P39, MTHFD2P1, MYLK3, MYO10, MYO15A, NAALADL2,
NABP1, NACA4P, NDP, NDUFV3, NEDD4L, NEDD9, NEGR1, NEK8, NEUROD1, NIFKP4, NOG, NPFFR1, NPM1P40, NTNG1, OLA1P3, ONECUT3, OXA1L, PAQR7, PAQR8, PARD6B, PCDH9, PCDHA5, PCDHB1, PCDHGA10, PCNX2,
PDE11A, PDGFA, PDP2, PDZD7, PDZD8, PGBD4, PHC3, PIAS2, PIPSL, PLAG1, PLCE1, PLD5, PLEKHA3, PPARA, PPIAL4G, PRRG3, PSG2, PTGIR, RAB12, RAD54L2, RHD, RILPL1, RNF122, RNF150, RNF168,
RNF24, RNFT2, RP1-34L19.1, RP11-10O17.1, RP11-113I24.1, RP11-126O22.1, RP11-154D6.2, RP11-179A10.2, RP11-229P13.2, RP11-241F15.3, RP11-24B13.2, RP11-290O12.1, RP11-307A17.2, RP11-324H7.1, RP11-325O24.5, RP11-329N22.2, RP11-354K4.1, RP11-38O23.4, RP11-44M6.3, RP11-484L7.1, RP11-529A4.4, RP11-628J14.1, RP11-814E24.1, RP11-93O17.2, RP3-455H14.1,
RP4-569D19.5, RP5-1000K24.2, RP5-928E24.4, RPL23AP48, RPLP0P2, RPSAP48, RRP15, RSKR, S1PR2, SCAND2P, SCIN, SCLY, SCYL3, SENP2, SEPTIN7P2, SHISA9, SHOX, SINHCAFP3, SIX3, SLC24A2, SLC25A45, SLC25A48, SLC35E3, SLC60A2P1, SLITRK2,
SLITRK4, SLITRK5, SNX22, SP100, SPATA17, SPATA4, SRGAP1, SSTR2, STAG2, STRIP2, SULT1A1, SUZ12P1, TARM1, TFAP4, TMEM78, TNFSF13B, TPH1, TRIM13, TRIM72, TRIML2, TSLIG1, TTC28, TTC7B, UBE2W, UBTFL9,
USP8, VDAC1P8, VRK3, WIPF2, WIPF3, WTIP, YIPF4, Z97634.3, ZBTB8A, ZBTB8B, ZC3H8, ZNF121, ZNF26, ZNF302, ZNF333, ZNF347, ZNF397, ZNF414, ZNF419, ZNF585B, ZNF66, ZNF688, ZNF793, ZNG1C
